Phenotype: ventrolateral protocerebrum projection neuron 1
Species: Drosophila melanogaster
Database: FlyBase phenotype annotations (phenotypic class, or the anatomical structure affected)
Description: Projection neuron whose cell body is located in the cell body rind of lateral neuropils. It arborizes in the wedge and projects dorsally to the region surrounding the mushroom body peduncle (superior intermediate protocerebrum and clamp). This neuron is not found in females. It responds to both pulse and sine song at 80dB.
Identifier: FBbt:00111295
Synonyms: vPN1
Parent terms: is a male-specific neuron; is a adult LHl1 lineage neuron; is a adult mechanosensory projection neuron; is a auditory system neuron

Genes whose perturbation gives this phenotype (1):
- fru (fruitless): fru<M> (ectopic, female limited) PMID:26390382
